Organism: Homo sapiens
Source: CellMarker 2.0
Tissue: Blood
Condition: normal

Marker genes (2):
- CD45RA: review (PMID 31430664)
- CD45RO: review (PMID 31430664)

Cell type: Memory CD4 T cell, Blood
Papers: Multimodal single-cell approaches shed light on T cell heterogeneity. Current opinion in immunology 2019 (PMID 31430664)
